Organism: Homo sapiens
Source: DGIdb

Targets (31):
- POLI (DNA polymerase iota): DTC
- ALOX15 (arachidonate 15-lipoxygenase): DTC
- EHMT2 (euchromatic histone lysine methyltransferase 2): DTC
- USP2 (ubiquitin specific peptidase 2): DTC
- KMT2A (lysine methyltransferase 2A): DTC
- BAZ2B (bromodomain adjacent to zinc finger domain 2B): DTC
- RGS4 (regulator of G protein signaling 4): DTC
- MAPT (microtubule associated protein tau): DTC
- CYP1A2 (cytochrome P450 family 1 subfamily A member 2): DTC
- BRCA1 (BRCA1 DNA repair associated): DTC
- TDP1 (tyrosyl-DNA phosphodiesterase 1): DTC
- MPHOSPH8 (M-phase phosphoprotein 8): DTC
- PIN1 (peptidylprolyl cis/trans isomerase, NIMA-interacting 1): DTC
- POLK (DNA polymerase kappa): DTC
- CBFB (core-binding factor subunit beta): DTC
- HSD17B10 (hydroxysteroid 17-beta dehydrogenase 10): DTC
- POLH (DNA polymerase eta): DTC
- VDR (vitamin D receptor): DTC
- CBX1 (chromobox 1): DTC
- APEX1 (apurinic/apyrimidinic endodeoxyribonuclease 1): DTC
- POLB (DNA polymerase beta): DTC
- ALOX15B (arachidonate 15-lipoxygenase type B): DTC
- RUNX1 (RUNX family transcription factor 1): DTC
- CYP2C19 (cytochrome P450 family 2 subfamily C member 19): DTC
- RECQL (RecQ like helicase): DTC
- GALK1 (galactokinase 1): DTC
- BLM (BLM RecQ like helicase): DTC
- USP1 (ubiquitin specific peptidase 1): DTC
- KAT2A (lysine acetyltransferase 2A): DTC
- FEN1 (flap structure-specific endonuclease 1): DTC
- CYP2C9 (cytochrome P450 family 2 subfamily C member 9): DTC

Compound: AURINTRICARBOXYLIC ACID
